# GOBP_REGULATION_OF_CALCIUM_IMPORT_INTO_THE_MITOCHONDRION

Organism: Mus musculus
Source: MSigDB 2026.2.Mm, GO biological process

regulation of calcium import into the mitochondrion

Members (8):
- Afg3l2 (AFG3-like AAA ATPase 2)
- Akt1 (Akt serine/threonine kinase 1)
- Mcub (mitochondrial calcium uniporter dominant negative beta subunit)
- Psen2 (presenilin 2)
- Slc25a23 (solute carrier family 25 (mitochondrial carrier; phosphate carrier), member 23)
- Spg7 (SPG7, paraplegin matrix AAA peptidase subunit)
- Ucp2 (uncoupling protein 2 (mitochondrial, proton carrier))
- Vdac1 (voltage-dependent anion channel 1)

Exact source: GO:0110097
